decreased size of the left-right organizer
Xenopus tropicalis, Xenbase phenotype annotations

An abnormal reduction in the size of the left-right organizer.

Identifier: XPO:0128853
Synonyms: abnormally small left-right organizer

Genes whose perturbation gives this phenotype (1):
- cfap45 (cilia and flagella associated protein 45): morpholino injection PMID:37172641
